CGGBP1 (CGG triplet repeat binding protein 1)
Homo sapiens, ChEA3 tissue library, cervix

Content: genes co-expressed with the factor in samples of this tissue

Co-expressed genes (300):
TRAM1L1, ELOVL4, SPIN1, RAP2A, TRPC1, SCOC, DSTN, PI4K2B, SLC66A1LP, AMIGO2, B3GALNT1, EXOC5, SLC26A7, FAM3C, TFPI2, WDFY1, MAP4K4, ADH5, CAMK2N1, C18orf54, SNX7, ZNF879, SRPX, ARL6, SYT1,
CCDC8, AIDA, TWSG1, PCDHGA7, ZNF730, ZSCAN23, RADX, NTM, KATNAL1, MAGEE1, PCNP, COPS8, TRAPPC6B, TBX18, ZNF354C, PCDHA11, CPNE3, DZIP1, PCDHB6, SLFN5, LCA5, CCIN, ELK3, MTMR6, ZNF658B,
OSBPL8, MBOAT2, STEAP1, EVA1A, ANKRD50, CYYR1, ANTXR2, BBS7, ZNF658, BEX2, SH3YL1, PKIA, PCDHGB5, RPL29P19, NHLRC1, RBM46, FBXL21P, TMX3, SGCB, IL13RA2, ACTR10, AP3S1, PFN2, TOPORS, ZNF518B,
ARL1, PCDHAC1, RAB14, CYGB, CORO1C, ZBTB38, IMPACT, IFT57, IFT52, RAG1, RAB22A, CTD-2623N2.3, RPL7AP28, COG6, WIF1, NET1, NAA20, SPCS3, ESM1, DENR, KPNA3, MCC, NEDD1, MANEA, PCDHGC5,
RPSAP52, GPR150, PPP2R5E, PALM2AKAP2, KCTD8, SCYL2, SNAI2, PRIMPOL, EVC2, ACVR1C, EIF5A2, ARL4C, ZFP28, DKK1, DKK3, PRNP, MATN3, GRIP1, CHMP2B, EHD3, GNAQ, HS3ST3A1, PCDHGC3, SOX30, TPT1,
CDK15, HERC3, VEGFC, FAM3C2P, INSYN2B, BEX1, TRNP1, EDNRA, PTHLH, SMIM43, GCNT1, PHEX, SLC44A1, CYP2J2, ZNF491, PAK2, DCK, ALCAM, CNTN1, GPR176, ARFIP1, ZNF625-ZNF20, CMPK1, STEAP1B, CYP24A1,
EFR3A, KYAT3, APCDD1L, TMX4, RP11-478C6.6, TMED7, YWHAQ, ARHGAP29, PLPPR5, ZNF878, BTC, CAV1, GALNT5, LRATD1, ZMYND11, MACROH2A2, ZNF726, ALKBH8, VSTM2L, SUCO, SMARCA5, FGF5, TCF7L1, REEP3, EFNB2,
MSANTD3, KAT14, BNIP3P17, RAB38, PTMA, ZNF560, CHMP3, PPP1R14C, BNC1, LRRCC1, UBLCP1, HMGB1, ACTR3, ITGB6, VEZT, UBE2D3, CUL2, C14orf39, SUGCT, DCBLD2, RMI1, ARSI, AK3, CAV2, NT5E,
RASA1, FUT8, SOX9, INPP4B, GPR87, EPHB2, CDC42, TMEM230, ZNF214, SEC23A, STAM2, GOLGA5, C4orf46, RP11-163O19.8, HEBP2, CD109, PTBP3, GPR19, PPP4R4, UAP1, RBBP9, ADAM9, PCNPP3, YWHAZ, ACTR2,
BMPR2, COL22A1, STK39, CDHR1, TAB2, ZNF92, RCBTB1, LYSMD3, LAMC2, PAFAH1B2, RPS26P4, NRCAM, S100A2, TMEM184C, ZBED2, ADGRF4, SERPINB7, FLRT3, XRN2, LIG4, EMB, SEPTIN11, CCNI, INHBA, TSPAN5,
MMGT1, PPM1A, DYNC1I2, PNLIPRP3, ADD1, RGS7, SLC25A46, NAA50, MOB3B, QKI, ALDH1A3, SYPL1, ZNF287, AD000091.3, SEPTIN2, ZDHHC20, CCBE1, PREP, MAJIN, RP11-402P6.12, RBM11, RSPO4, GALNT3, CGB8, UBE2K,
RASL11B, ARB2BP, WASF3, DESI2, NDFIP2, GPR180, RAP1GDS1, PAPOLA, ARF6, IL20RA, NAA30, IL17D, FGFBP1, CDH20, MAP10, NEK11, MMP14, AKT3, STYX, SLC35D2, ASNSD1, NCKAP1, RGS20, ASAP2, MOCS2
